# chorioamnionitis

Organism: Danio rerio
Source: Alliance of Genome Resources disease annotations
Evidence codes: IEA electronic annotation

A placenta disease that is an inflammation of the fetal membranes (amnion and chorion) due to a bacterial infection.

Associated genes (12):
- hbl2 (hexose-binding lectin 2): implicated via orthology, IEA based on MBL2 (Hsa)
- tgfb1a (transforming growth factor, beta 1a): marker via orthology, IEA based on TGFB1 (Hsa)
- hbl4 (hexose-binding lectin 4): implicated via orthology, IEA based on MBL2 (Hsa)
- tnfb (tumor necrosis factor b (TNF superfamily, member 2)): implicated via orthology, IEA based on TNF (Hsa); IEA based on LTA (Hsa), TNF (Hsa)
- mbl2 (mannose binding lectin 2): implicated via orthology, IEA based on MBL2 (Hsa)
- tgfb1b (transforming growth factor, beta 1b): marker via orthology, IEA based on TGFB1 (Hsa)
- il6 (interleukin 6 (interferon, beta 2)): marker via orthology, IEA based on IL6 (Hsa)
- tnfa (tumor necrosis factor a (TNF superfamily, member 2)): implicated via orthology, IEA based on TNF (Hsa); IEA based on LTA (Hsa), TNF (Hsa)
- hbl1 (hexose-binding lectin 1): implicated via orthology, IEA based on MBL2 (Hsa)
- lta (lymphotoxin alpha (TNF superfamily, member 1)): implicated via orthology, IEA based on LTA (Hsa)
- fas (Fas cell surface death receptor): marker via orthology, IEA based on FAS (Hsa)
- mmp9 (matrix metallopeptidase 9): marker via orthology, IEA based on MMP9 (Hsa)

Identifier: DOID:0050697
Synonyms: amnionitides; amnionitis; chorioamnionitides
Parent terms: is a placenta disease; is a Fetal Diseases; is a Fetal Membranes, Premature Rupture
